Organism: Drosophila melanogaster
Source: FlyBase phenotype annotations (phenotypic class, or the anatomical structure affected)

Genes whose perturbation gives this phenotype (21):
- pros (prospero): pros<m2> PMID:1673362; pros<m4> PMID:1673362; pros<m3> PMID:1673362; 2 more
- puc (puckered): puc<E69> (dorsal) PMID:9472024
- sim (single-minded): sim<5> PMID:1760843; sim<2> PMID:9362458; sim<2> PMID:11955438; 1 more
- sli (slit): sli<2>
- wg (wingless): wg<l-17> PMID:16467357
- hh (hedgehog): hh<3> PMID:16467357
- Tak1 (TGF-beta activated kinase 1): Tak1<2> (embryonic stage 13, conditional) PMID:34233183
- Egfr (Epidermal growth factor receptor): Egfr<top-101> (embryonic stage) PMID:1425358
- N (Notch): N<l1N-ts1> PMID:9362458
- egr (eiger): egr<MI10790> (embryonic stage 13, conditional) PMID:34233183
- jing (jing): jing<3> PMID:12015288
- RhoGEF2 (Rho guanine nucleotide exchange factor 2): RhoGEF2<04291> PMID:17202187
- FER (FER tyrosine kinase): FER<gof> PMID:16831834
- Raf (Raf oncogene): Raf<C2Z2> (dorsal, maternal effect) PMID:2516795; Raf<11> (dorsal, maternal effect) PMID:2516795; Raf<7> (dorsal, maternal effect) PMID:2516795
- fog (folded gastrulation): fog<S4> PMID:24222713
- fand (fandango): fand<fas-2> PMID:9636088
- srp (serpent): srp<neo45> PMID:11955438
- oc (ocelliless): oc<9> PMID:9362458
- spen (split ends): spen<poc361> (germline clone) PMID:10704397; spen<3> (germline clone) PMID:10704397
- 5-HT2A (5-hydroxytryptamine (serotonin) receptor 2A): 5-HT2A<a.Y32.hs> PMID:10495273
- lola (longitudinals lacking): lola<e76> (embryonic stage) PMID:29212035; lola<KO.K> (embryonic stage) PMID:29212035; lola<F.stop> (embryonic stage) PMID:29212035; 1 more

Phenotype: ventral midline of embryo
The middle underside of the embryo, where the midline neurons and midline glia develop (Kearney et al., 2004).
Identifier: FBbt:00000093
Synonyms: medial cord
Parent terms: is a multicellular structure; part of embryo
